# vitamin-K-epoxide reductase (warfarin-sensitive) activity (GO:0047057)

Organism: Homo sapiens
Source: miEAA, GO Annotations indirect mature

microRNAs (59):
hsa-miR-370-3p hsa-miR-548bb-3p hsa-miR-552-3p hsa-miR-3611 hsa-miR-6504-3p hsa-miR-548h-3p hsa-miR-367-5p hsa-miR-124-3p hsa-miR-4738-3p hsa-miR-552-5p hsa-miR-6882-5p hsa-miR-548d-3p hsa-miR-4794 hsa-miR-4643 hsa-miR-484 hsa-miR-4703-5p hsa-miR-133a-3p hsa-miR-4652-3p hsa-miR-466 hsa-miR-1199-5p hsa-miR-4742-3p hsa-miR-6893-3p hsa-miR-758-5p hsa-miR-4775 hsa-miR-3942-5p
hsa-miR-186-5p hsa-miR-548ac hsa-miR-3908 hsa-miR-3686 hsa-miR-1264 hsa-miR-6872-3p hsa-miR-548z hsa-miR-3155b hsa-miR-6512-5p hsa-miR-320a-3p hsa-miR-590-3p hsa-miR-4789-5p hsa-miR-16-5p hsa-miR-140-3p hsa-miR-6807-5p hsa-miR-4766-3p hsa-miR-8073 hsa-miR-4735-5p hsa-miR-326 hsa-miR-664a-5p hsa-miR-656-5p hsa-miR-4328 hsa-miR-221-5p hsa-miR-4743-3p hsa-miR-449b-3p
hsa-miR-6751-3p hsa-miR-3133 hsa-miR-1267 hsa-miR-4789-3p hsa-miR-4661-5p hsa-miR-7151-3p hsa-miR-3934-5p hsa-miR-1257 hsa-miR-3155a
